Organism: Homo sapiens
Source: Enrichr library Enrichr Users Contributed Lists 2020
Set type: gene lists contributed by users
Resource: https://maayanlab.cloud/Enrichr

Genes (291):
SFTPB, LCN2, GABBR2, SLC34A2, RAC2, PCSK1N, SPINT1, TESC, FOXQ1, NOX4, CITED1, AMIGO2, IL1RAP, CPNE4, TRIM36, LAMP5, CDH6, TENM1, MFGE8, NAPSA, MFAP2, KLHDC8A, PRR15, NKAIN4, PLXNC1,
SYTL5, HDAC9, VWA1, STK32A, F5, TMC8, LRRK2, PMAIP1, SYT12, SCN1B, CCL3L3, RUNX2, TMT1B, SEL1L3, DLC1, TIAM1, FN1, PSD3, FAM20A, MECOM, THRSP, PELI1, KCNQ3, PCSK2, ABCC3,
LTBP1, IGF2BP2, CKS2, POSTN, TNFRSF12A, EPS8, LEMD1, CTSS, MDK, STAT4, GABRB2, NAB2, OPCML, QPCT, FGF1, TIMP1, IER5L, NFE2L3, FCER1G, HPCAL4, DOCK10, TNFRSF21, CX3CL1, LOXL2, TGFB1,
CAPN3, SPRY4, GBP3, SERINC2, DUSP5, GDF15, SLC27A6, CLDN16, MRC2, HES6, PLAUR, RXRG, MMP16, LRG1, ALOX5, AGR2, LGALS3, FLRT3, CAMK2N1, MUC1, RRM2, ADAP2, ALOX15B, FAXC, TNFRSF10C,
CST6, CBLN1, PRSS23, TNIK, TNFRSF10D, TMC6, HRH1, PRICKLE1, SDC4, GLDN, EDIL3, CCND1, ST8SIA4, ALDH1A3, AQP5, PDLIM4, TMPRSS4, ULBP1, CHI3L1, NRCAM, IGFBP6, FRMD3, SLPI, GBP1, IGSF1,
BCAT1, UPP1, APOE, SIGLEC15, ETV1, MAMLD1, TNFRSF10B, GALE, ECM1, ACP5, CFI, COL13A1, HEY2, CCL18, FNDC4, ULBP2, NMU, SPP1, SPOCK1, COMP, LDLR, SLIT1, IRAK2, GOLT1A, SOX4,
PHLDA2, ZCCHC18, CCL3L1, ARX, CXCL14, ARHGAP36, DCSTAMP, COL1A2, LRRN1, BID, KLK10, KCNJ2, FRMD5, SPATA18, CLDN10, SERPINA1, LAMB3, COL8A2, HLA-DQB1, ULBP3, TACSTD2, PLPP2, DPP4, ZCCHC12, YME1L1,
PRSS3P2, TRDV3, HMGA2, OSBPL10, STEAP4, LPL, ENTPD1, BHLHE40, EVA1A, PHLDA3, SCG5, PDZK1IP1, CCL3, LGALS1, ETV5, CHST2, TOP2A, AHNAK2, LRP4, DTX4, ADAMTS9, NGEF, GLT1D1, LPAR5, TUSC3,
SAMD4A, HIP1, CRLF1, RYR1, ANXA1, CDKN1A, SDK1, TNFRSF10A, PRMT8, TGFBI, CTSH, HAS2, MLLT11, FXYD5, EFHD2, CXCL2, SCEL, SIPA1L2, PROS1, CYP1B1, PRSS3, CTSC, PLAU, BUB1B, SNX22,
MACROD2, DUSP6, LIPH, SHROOM4, ZMAT3, PDE5A, GBP2, MET, FAS, LAMP3, TMEM100, PTP4A3, TYMS, CFB, TGFA, TREM2, ETV4, NRP2, DPYSL3, ADORA1, CDKN2B, PRSS1, NOD1, DUSP4, KCNN4,
SFN, FJX1, PRSS2, SHISA6, NHSL2, TMEM71, TNFSF15, MVP, RAB27A, EMILIN2, PLAG1, ARHGDIB, CA2, B3GNT7, GALNT7, CDH3, SYTL1, G0S2, ADM, HLA-DQB2, CPM, KRT19, MPZL2, TMEM108, KDELR3,
TREM1, CDKN2A, IL17RD, XPR1, CXCL3, APOC1, TMEM163, ITGA2, SPOCK2, CXCL1, TMEM154, CLDN1, NELL2, NEURL1B, ALDH3B1, GJB3

Gene set: CLASSICAL PAPILLARY THYROID CARCINOMA
